Pathway: T cell receptor signaling pathway
Species: Homo sapiens
Database: Rat Genome Database Pathway Ontology annotations
Description: T cell receptor (TCR) signaling in developing thymocytes is important for the establishment of CD4 and CD8 lineages. Mature T cells express either CD4 or CD8 co-receptors which are essential for the interaction with peptide-bound class II or class I MHC complexes to elicit CD4 T helper (Th) or CD8 cytotoxic T lymphocyte responses, respectively. In either case, T cell-initiated signaling activates the expression of genes whose products mediate these responses.
Identifier: PW:0000821
Parent terms: is a signaling pathway in the adaptive immune response; part of cell-mediated immunity pathway
Evidence codes: IEA electronic annotation

Genes annotated directly: IEA from KEGG (107):
AKT1, AKT2, AKT3, BCL10, CARD11, CBL, CBLB, CBLC, CD247, CD28, CD3D, CD3E, CD3G, CD4, CD40LG, CD8A, CD8B, CDC42, CDK4, CHP2, CHUK, CSF2, CTLA4, DLG1, FOS,
FYN, GRAP2, GRB2, GSK3B, HRAS, ICOS, IFNG, IKBKB, IKBKG, IL10, IL2, IL4, IL5, ITK, JUN, KRAS, LAT, LCK, LCP2, MALT1, MAP2K1, MAP2K2, MAP2K7, MAP3K14, MAP3K7,
MAP3K8, MAPK1, MAPK11, MAPK12, MAPK13, MAPK14, MAPK3, MAPK9, NCK1, NCK2, NFAT5, NFATC1, NFATC2, NFATC3, NFATC4, NFKB1, NFKBIA, NFKBIB, NFKBIE, NRAS, PAK1, PAK2, PAK3, PAK4, PAK5,
PAK6, PDCD1, PDK1, PIK3CA, PIK3CB, PIK3CD, PIK3CG, PIK3R1, PIK3R2, PIK3R3, PIK3R5, PLCG1, PPP3CA, PPP3CB, PPP3CC, PPP3R1, PPP3R2, PRKCQ, PTPN6, PTPRC, RAF1, RASGRP1, RELA, RHOA, SOS1,
SOS2, TEC, TNF, VAV1, VAV2, VAV3, ZAP70
